Gene list: Acitretin
Species: Homo sapiens
Database: Harmonizome dataset CTD Gene-Chemical Interactions
Link: http://ctdbase.org/detail.go?type=chem&acc=D017255
Set type: chemical
Association: gene-chemical associations by manual literature curation
Measurement: association by literature curation

Genes (9):
- BAX (BCL2 associated X, apoptosis regulator)
- BCL2 (BCL2 apoptosis regulator)
- CASP3 (caspase 3)
- CASP8 (caspase 8)
- CASP9 (caspase 9)
- CCND1 (cyclin D1)
- PARP1 (poly(ADP-ribose) polymerase 1)
- SLC25A5 (solute carrier family 25 member 5)
- STAT3 (signal transducer and activator of transcription 3)
